Organism: Mus musculus
Source: TFLink, small-scale evidence

Targets (11):
- Angpt2 (angiopoietin 2): chromatin immunoprecipitation assay, inferred by curator [GTRD, TRRUST]; PMID 18720385, 29087512, 27924024
- Cebpa (CCAAT/enhancer binding protein alpha): chromatin immunoprecipitation assay, inferred by curator [GTRD, TRRUST]; PMID 19620289, 29087512, 27924024
- Csf2 (colony stimulating factor 2 (granulocyte-macrophage)): inferred by curator [TRRUST]; PMID 29087512, 17283044
- Lyl1 (lymphoblastomic leukemia 1): chromatin immunoprecipitation assay, inferred by curator [GTRD, TRRUST]; PMID 29087512, 27924024, 17053063
- Nkx6-1 (NK6 homeobox 1): chromatin immunoprecipitation assay, inferred by curator [GTRD, TRRUST]; PMID 27924024, 29087512, 21472823
- Rc3h1 (RING CCCH (C3H) domains 1): chromatin immunoprecipitation assay, inferred by curator [GTRD, TRRUST]; PMID 29087512, 25062971, 27924024
- Smad6 (SMAD family member 6): chromatin immunoprecipitation assay, inferred by curator [GTRD, TRRUST]; PMID 29087512, 21576367, 27924024
- Spi1 (Spi-1 proto-oncogene): chromatin immunoprecipitation assay, inferred by curator [GTRD, TRRUST]; PMID 19491391, 24583263, 27924024, 19620289, 29087512
- Tac1 (tachykinin 1): chromatin immunoprecipitation assay, inferred by curator [GTRD, TRRUST]; PMID 15123623, 29087512, 27924024
- Tac2 (tachykinin 2): chromatin immunoprecipitation assay, inferred by curator [GTRD, TRRUST]; PMID 15123623, 29087512, 27924024
- Tshb (thyroid stimulating hormone, beta subunit): inferred by curator [TRRUST]; PMID 29087512, 17244762

Transcription factor: Gata2 (GATA binding protein 2)
